# positive regulation of tooth mineralization

Organism: Macaca mulatta
Source: Gene Ontology annotations
Aspect: biological process
Evidence codes: IEA electronic annotation

Any process that activates or increases the frequency, rate or extent of tooth mineralization, the deposition of calcium salts in tooth structures.

Genes annotated directly (1):
- WNT6 (Wnt family member 6): involved in, IEA

Further genes annotated to more specific terms (3):
AMTN CFTR RUFY3

Identifier: GO:0070172
Parent terms: is a positive regulation of biomineral tissue development; is a regulation of tooth mineralization
Regulates: positively regulates tooth mineralization
Child terms with annotated genes: positive regulation of enamel mineralization (3)
